# Chronic Hand Eczema

Organism: Homo sapiens
Source: Harmonizome dataset DisGeNET Gene-Disease Associations
Set type: disease
Association: gene-disease associations curated from genetic association studies
Measurement: genetic association by data aggregation from genome-wide association and other genetic association studies

Genes (11):
- LCE3C (late cornified envelope 3C)
- TSLP (thymic stromal lymphopoietin)
- IL4 (interleukin 4)
- FLG (filaggrin)
- JAK3 (Janus kinase 3)
- CASP14 (caspase 14)
- IL1A (interleukin 1 alpha)
- IL1B (interleukin 1 beta)
- LCE3B (late cornified envelope 3B)
- ELOVL6 (ELOVL fatty acid elongase 6)
- JAK2 (Janus kinase 2)

Link: https://www.disgenet.org/browser/0/1/0/C1276092
